positive regulation of lipoprotein transport
Canis lupus familiaris, Gene Ontology annotations

Any process that activates or increases the rate or extent of lipoprotein transport.

Identifier: GO:0140077
Parent terms: is a positive regulation of protein transport; is a regulation of lipoprotein transport
Regulates: positively regulates lipoprotein transport
Aspect: biological process
Evidence codes: IEA electronic annotation

Genes annotated directly (2):
- APOE (apolipoprotein E): involved in, IEA
- PGRMC1 (progesterone receptor membrane component 1): involved in, IEA
